# BIOCARTA_HCMV_PATHWAY

Organism: Homo sapiens
Source: MSigDB 2026.2.Hs, BioCarta pathways

Human Cytomegalovirus and Map Kinase Pathways. To replicate in the host cell, viruses commandeer cellular signaling pathways. Cytomegalovirus (CMV) is a DNA virus with that is widespread in the population but usually causes disease only in immunocompromised individuals and is also a viral cause of birth defects. One of the actions of CMV in the host cell is to stimulate MAP kinase pathways. Both p38 and ERK kinases are activated by CMV infection through activation map kinase kinases and inhibition of phosphatases. One result of Map kinase activation by CMV is activation of transcription of viral genes, increasing the production of viral gene products. Both p38 and ERK kinases contribute to the activation of viral genes by cellular transcription factors acting through the viral UL4 promoter at upstream and basal transcription elements. Another target of prolonged p38 activation during infection is Rb, contributing to viral replication. Activation of MKK1 and MKK2 leads to Erk1 and Erk2 activation, and phosphorylation of downstream targets. The MEKK1 kinase regulates the immediate early promoter indirectly through downstream kinase signaling and perhaps more directly through activation of NF-kB. Map kinase pathways activated by CMV converge on increased transcription of viral genes and increased replication of the viral genome. Better understanding of the mechanisms involved in the interaction of CMV with cellular signaling machinery will provide improved ways to treat CMV-mediated disease.

Members (17):
- RB1 (RB transcriptional corepressor 1)
- PIK3CA (phosphatidylinositol-4,5-bisphosphate 3-kinase catalytic subunit alpha)
- NFKB1 (nuclear factor kappa B subunit 1)
- MAP2K2 (mitogen-activated protein kinase kinase 2)
- AKT1 (AKT serine/threonine kinase 1)
- MAP2K3 (mitogen-activated protein kinase kinase 3)
- MAP2K6 (mitogen-activated protein kinase kinase 6)
- PIK3CG (phosphatidylinositol-4,5-bisphosphate 3-kinase catalytic subunit gamma)
- MAP3K1 (mitogen-activated protein kinase kinase kinase 1)
- MAP2K1 (mitogen-activated protein kinase kinase 1)
- MAPK3 (mitogen-activated protein kinase 3)
- MAPK1 (mitogen-activated protein kinase 1)
- CREB1 (cAMP responsive element binding protein 1)
- SP1 (Sp1 transcription factor)
- PIK3R1 (phosphoinositide-3-kinase regulatory subunit 1)
- RELA (RELA proto-oncogene, NF-kB subunit)
- MAPK14 (mitogen-activated protein kinase 14)
